# Airway epithelial cells

Organism: Homo sapiens
Source: PanglaoDB
Organ: Lungs
Germ layer: Endoderm

Canonical markers (4):
SEC14L3 ADH7 CDH1 AQP1
